Signature: HeadandNeck_Moustafa02_19genes
Species: Homo sapiens
Database: GeneSigDB
Description: Table 2. Representative list of over expressed genes in primary HNSCC cells versus primary normal epithelial cells* *The list of all the over expressed genes is available as supplementary information on our web: (http://www.jgh.ca/research/ldi/supplementary/index/html)
Tissue: Head and Neck Cancer
Study organism: Human
Platform: Custom cDNA Array
Source paper: PMID 11965536, Table21

Genes (18):
CDH11, CDH2, COL5A2, FBLN2, FBN1, FGF2, FGF5, FLNC, FN1, IGFBP5, IGFBP6, LAMC1, LTBP1, NGF, PDGFRA, TGM2, VEGFC, WNT5A
